Structure: mammary gland connective tissue
Species: Mus musculus
Database: Alliance of Genome Resources curated wild-type expression
Identifier: EMAPA:35537
Parent terms: is a connective tissue; part of mammary gland
Child terms with annotated genes: mammary gland fat (5)
Aspect: anatomical structure

Genes expressed here (7):
- Akt1 (Akt serine/threonine kinase 1): (TS28, immunohistochemistry) PMID:22535521
- Fn1 (fibronectin 1): (TS28, immunohistochemistry) PMID:3912457; (TS27, immunohistochemistry) PMID:3912457
- Bap1 (Brca1 associated protein 1): (TS28, RNA in situ) PMID:9528852
- Mapk1 (mitogen-activated protein kinase 1): (TS28, immunohistochemistry) PMID:22535521
- Lrp5 (low density lipoprotein receptor-related protein 5): (TS28, immunohistochemistry) PMID:19672307
- Mapk3 (mitogen-activated protein kinase 3): (TS28, immunohistochemistry) PMID:22535521
- Mki67 (antigen identified by monoclonal antibody Ki 67): (TS28, immunohistochemistry) PMID:22535521

Further genes annotated to more specific terms (5):
Rplp0 Bmp2 Cntfr Bmp4 Msx1
